GO term: RNA polymerase I core promoter sequence-specific DNA binding
Species: Homo sapiens
Database: Gene Ontology annotations
Description: Binding to a regulatory region composed of the transcription start site and binding sites for transcription factors of the RNA polymerase I transcription machinery. This site is often referred to as the CORE element. In mammalian cells, the CORE element functions in conjunction with the Upstream Control Element (UCE), while in fungi, protozoa, and plants, the CORE element functions without a UCE.
Identifier: GO:0001164
Synonyms: RNA polymerase I CORE element sequence-specific DNA binding
Parent terms: is a core promoter sequence-specific DNA binding; is a RNA polymerase I transcription regulatory region sequence-specific DNA binding
Aspect: molecular function
Evidence codes: IBA biological aspect of ancestor; IDA direct assay; IEA electronic annotation; IMP mutant phenotype

Genes annotated directly (10):
- BAZ2A (bromodomain adjacent to zinc finger domain 2A): contributes to, IDA PMID:22368283
- RRN3 (RNA polymerase I transcription factor RRN3): enables, IDA PMID:22368283
- SMARCA4 (SWI/SNF related BAF chromatin remodeling complex subunit ATPase 4): contributes to, IDA (has input PIH1D1; has input SMARCB1) PMID:22368283
- SMARCB1 (SWI/SNF related BAF chromatin remodeling complex subunit B1): contributes to, IMP (has input PIH1D1) PMID:22368283
- TAF1B (TATA-box binding protein associated factor, RNA polymerase I subunit B): enables, IDA PMID:21921198; IDA PMID:21921199; IEA; IBA
- TAF1C (TATA-box binding protein associated factor, RNA polymerase I subunit C): enables, IDA PMID:22368283; IBA
- TBP (TATA-box binding protein): enables, IDA PMID:11250903
- UBTF (upstream binding transcription factor): enables, IDA PMID:22368283; IBA
- UBTFL1 (upstream binding transcription factor like 1): enables, IBA
- UBTFL6 (UBTF like 6 (pseudogene)): enables, IBA
